Relations of Homo sapiens MAPK6 in curated interaction databases, through Pathway Commons

MAPK6 interacts with A2M (IntAct/BioGRID) [PMID 23602568]; AAAS (IntAct/BioGRID) [PMID 26972000]; ABCD3 (IntAct/BioGRID) [PMID 26972000]; ACSL3 (IntAct/BioGRID) [PMID 26972000]; ACTG1 (IntAct/BioGRID) [PMID 21900206]; ACTR1B (IntAct/BioGRID) [PMID 21900206]; ADRM1 (IntAct/BioGRID) [PMID 26972000]; AHSG (IntAct/BioGRID) [PMID 28514442, 33961781]; AIMP2 (IntAct/BioGRID) [PMID 26972000]; AKAP8L (BioGRID) [PMID 26972000]; ALB (IntAct/BioGRID) [PMID 28514442, 33961781]; AMBRA1 (BioGRID) [PMID 26972000]; AMPH (IntAct/BioGRID) [PMID 21900206]; ANAPC5 (IntAct/BioGRID) [PMID 21900206]; ANK3 (IntAct/BioGRID) [PMID 20936779]; ANKHD1 (IntAct/BioGRID) [PMID 26972000]; ANKRD2 (IntAct/BioGRID) [PMID 32296183]; AP2S1 (IntAct/BioGRID) [PMID 26972000]; AP3D1 (IntAct/BioGRID) [PMID 26972000]; APBA2 (IntAct/BioGRID) [PMID 21900206]; APOA1 (IntAct/BioGRID) [PMID 21900206, 28514442, 33961781]; AQR (BioGRID) [PMID 26972000]; ARFGAP2 (BioGRID) [PMID 26972000]; ARFGAP3 (IntAct/BioGRID) [PMID 26972000]; ARHGDIA (IntAct/BioGRID) [PMID 21900206].
MAPK6 interacts with ARL6IP1 (BioGRID) [PMID 26972000]; ARMCX5 (IntAct/BioGRID) [PMID 26972000]; ARPC3 (IntAct/BioGRID) [PMID 21900206]; ASPM (IntAct/BioGRID) [PMID 26972000, 29426014]; ASXL1 (BioGRID) [PMID 32683582]; ATAD3A (IntAct/BioGRID) [PMID 26972000]; ATAD3B (IntAct/BioGRID) [PMID 32707033]; ATG9A (IntAct/BioGRID) [PMID 21900206]; ATP1A1 (IntAct/BioGRID) [PMID 26972000]; ATP1B3 (IntAct/BioGRID) [PMID 26972000]; ATP5F1A (IntAct/BioGRID) [PMID 26972000]; ATP5F1B (IntAct/BioGRID) [PMID 26972000]; ATP5F1C (IntAct/BioGRID) [PMID 26972000]; ATP5PD (IntAct/BioGRID) [PMID 26972000]; ATP5PF (IntAct/BioGRID) [PMID 21900206]; ATP6AP1 (IntAct/BioGRID) [PMID 26972000]; ATP6AP2 (IntAct/BioGRID) [PMID 26972000]; ATP6V1H (IntAct/BioGRID) [PMID 26972000]; ATXN10 (BioGRID) [PMID 26972000]; AURKA (IntAct/BioGRID) [PMID 23443559, 26972000, 29426014]; AURKB (IntAct/BioGRID) [PMID 26972000, 29426014]; AUTS2 (BioGRID) [PMID 36736316]; BAG2 (IntAct/BioGRID) [PMID 26972000]; BAG6 (IntAct/BioGRID) [PMID 21900206, 26972000]; BARX1 (IntAct/BioGRID) [PMID 21900206].
MAPK6 interacts with BBS10 (IntAct/BioGRID) [PMID 21900206]; BCAP31 (IntAct/BioGRID) [PMID 26972000]; BCKDK (IntAct/BioGRID) [PMID 26972000]; BOLA2 (IntAct) [PMID 26972000]; BOLA2B (IntAct) [PMID 26972000]; BRCA2 (IntAct/BioGRID) [PMID 26972000]; BTRC (BioGRID) [PMID 34703820]; C3 (IntAct/BioGRID) [PMID 28514442, 33961781]; CA1 (IntAct/BioGRID) [PMID 21900206]; CA12 (IntAct/BioGRID) [PMID 21900206]; CAD (IntAct/BioGRID) [PMID 26972000]; CALM2 (IntAct) [PMID 26972000]; CALML5 (IntAct/BioGRID) [PMID 26972000]; CALR (IntAct/BioGRID) [PMID 21900206]; CASP6 (IntAct/BioGRID) [PMID 21900206]; CCND3 (BioGRID) [PMID 21988832]; CCNT1 (IntAct/BioGRID) [PMID 26972000]; CCNT2 (IntAct/BioGRID) [PMID 26972000]; CCT2 (IntAct/BioGRID) [PMID 26972000]; CCT3 (IntAct/BioGRID) [PMID 20936779, 26972000]; CCT4 (IntAct/BioGRID) [PMID 26972000]; CCT5 (BioGRID) [PMID 26972000]; CCT6A (IntAct/BioGRID) [PMID 26972000]; CCT7 (IntAct/BioGRID) [PMID 26972000]; CCT8 (IntAct/BioGRID) [PMID 26972000].
MAPK6 interacts with CDC42 (IntAct/BioGRID) [PMID 26972000]; CDC6 (IntAct/BioGRID) [PMID 26972000]; CDC7 (IntAct/BioGRID) [PMID 26972000]; CDH13 (IntAct/BioGRID) [PMID 21900206]; CDIPT (IntAct/BioGRID) [PMID 26972000]; CDKN2A (IntAct/BioGRID) [PMID 26972000]; CDO1 (IntAct/BioGRID) [PMID 26972000]; CEP170 (IntAct/BioGRID) [PMID 26972000, 29426014, 32707033]; CEP55 (BioGRID) [PMID 26972000]; CEPT1 (IntAct/BioGRID) [PMID 26972000]; CERS1 (IntAct/BioGRID) [PMID 21900206]; CFAP184 (BioGRID) [PMID 33961781]; CFAP298 (IntAct/BioGRID) [PMID 21900206]; CFL1 (IntAct/BioGRID) [PMID 21900206]; CLPX (IntAct/BioGRID) [PMID 26972000]; CNTN1 (IntAct/BioGRID) [PMID 21900206]; CNTRL (IntAct/BioGRID) [PMID 20936779]; COPS6 (IntAct/BioGRID) [PMID 21900206, 26972000]; CRELD2 (IntAct) [PMID 21900206]; CSE1L (IntAct/BioGRID) [PMID 20936779]; CTBP2 (BioGRID) [PMID 30585266]; CTNNB1 (IntAct/BioGRID) [PMID 26972000]; CUL3 (BioGRID) [PMID 35563538]; CUL7 (BioGRID) [PMID 31343991]; CYRIB (IntAct/BioGRID) [PMID 21900206].
MAPK6 interacts with CYTH2 (IntAct/BioGRID) [PMID 21900206]; DBN1 (IntAct/BioGRID) [PMID 21900206]; DCD (BioGRID) [PMID 26972000]; DCTN2 (IntAct/BioGRID) [PMID 21900206]; DDOST (IntAct/BioGRID) [PMID 21900206]; DDR1 (IntAct/BioGRID) [PMID 21900206]; DDRGK1 (BioGRID) [PMID 32807901]; DGKZ (IntAct/BioGRID) [PMID 21900206]; DHX34 (IntAct/BioGRID) [PMID 26972000, 29426014]; DHX40 (BioGRID) [PMID 26972000]; DIS3 (BioGRID) [PMID 26972000]; DKC1 (IntAct/BioGRID) [PMID 21900206]; DNAJA1 (IntAct/BioGRID) [PMID 26972000]; DNAJA2 (IntAct/BioGRID) [PMID 26972000]; DNAJA3 (IntAct/BioGRID) [PMID 26972000]; DNAJB12 (IntAct/BioGRID) [PMID 26972000]; DNAJB6 (IntAct/BioGRID) [PMID 26972000]; DNAJC28 (IntAct/BioGRID) [PMID 21900206]; DNAJC7 (IntAct/BioGRID) [PMID 26972000]; DPPA4 (IntAct/BioGRID) [PMID 21900206]; DSC3 (IntAct/BioGRID) [PMID 26972000]; DSP (BioGRID) [PMID 26972000]; DST (IntAct/BioGRID) [PMID 20936779]; DTYMK (IntAct/BioGRID) [PMID 26972000]; DYNC2I2 (IntAct/BioGRID) [PMID 21900206].
MAPK6 interacts with DYNLL1 (IntAct/BioGRID) [PMID 26972000]; ECD (IntAct/BioGRID) [PMID 26972000]; ECH1 (IntAct/BioGRID) [PMID 26972000, 29426014, 32707033]; ECI2 (IntAct/BioGRID) [PMID 26972000, 29426014, 32707033]; ECPAS (IntAct/BioGRID) [PMID 26972000]; EDF1 (IntAct/BioGRID) [PMID 21900206]; EEF1A2 (IntAct/BioGRID) [PMID 21900206]; EEF1D (IntAct) [PMID 20195357]; EGLN3 (IntAct/BioGRID) [PMID 21988832, 26972000]; EIF1 (IntAct/BioGRID) [PMID 21900206]; EIF2S3 (IntAct/BioGRID) [PMID 23602568]; EIF3C (IntAct/BioGRID) [PMID 21900206, 29426014]; EIF4A1 (IntAct/BioGRID) [PMID 21900206]; ELAVL1 (BioGRID) [PMID 19322201]; ELOF1 (IntAct/BioGRID) [PMID 21900206]; ELP1 (IntAct/BioGRID) [PMID 26972000]; EMD (IntAct/BioGRID) [PMID 21900206]; FAF2 (IntAct/BioGRID) [PMID 26972000]; FAM162A (BioGRID) [PMID 26972000]; FANCI (IntAct/BioGRID) [PMID 26972000]; FAR1 (IntAct/BioGRID) [PMID 26972000]; FARSA (IntAct/BioGRID) [PMID 26972000]; FASTKD5 (IntAct) [PMID 29426014]; FBXL16 (IntAct/BioGRID) [PMID 21900206]; FDFT1 (IntAct) [PMID 29426014].
MAPK6 interacts with FGA (IntAct/BioGRID) [PMID 28514442, 33961781]; FGB (IntAct/BioGRID) [PMID 28514442, 33961781]; FGG (IntAct/BioGRID) [PMID 28514442, 33961781]; FOXO3 (IntAct/BioGRID) [PMID 21900206]; FOXRED2 (BioGRID) [PMID 26972000]; FUNDC2 (IntAct/BioGRID) [PMID 26972000]; FXYD3 (IntAct/BioGRID) [PMID 21900206]; GALNT7 (IntAct/BioGRID) [PMID 21988832]; GATA1 (IntAct/BioGRID) [PMID 21900206]; GET3 (IntAct/BioGRID) [PMID 26972000]; GET4 (IntAct/BioGRID) [PMID 26972000]; GLRX3 (IntAct/BioGRID) [PMID 21900206]; GLUL (IntAct/BioGRID) [PMID 26972000]; GNAS (BioGRID) [PMID 26972000]; GORASP1 (IntAct/BioGRID) [PMID 21900206]; GPN1 (IntAct/BioGRID) [PMID 26972000]; GPX1 (IntAct/BioGRID) [PMID 21900206]; HACL1 (IntAct/BioGRID) [PMID 21900206]; HAUS2 (IntAct/BioGRID) [PMID 21900206]; HAX1 (IntAct/BioGRID) [PMID 26972000]; HBA1 (IntAct/BioGRID) [PMID 28514442, 33961781]; HBA2 (IntAct/BioGRID) [PMID 28514442, 33961781]; HBB (IntAct/BioGRID) [PMID 28514442, 33961781]; HDAC11 (IntAct/BioGRID) [PMID 21900206]; HERC2 (IntAct/BioGRID) [PMID 23602568, 26972000, 28514442, 29426014, 30279242, 32707033 and 1 more].
MAPK6 interacts with HIGD1A (BioGRID) [PMID 26972000]; HIP1 (IntAct/BioGRID) [PMID 21900206]; HLA-A (BioGRID) [PMID 26972000]; HLA-C (BioGRID) [PMID 26972000]; HMGN2 (IntAct/BioGRID) [PMID 26972000]; HNRNPA0 (IntAct/BioGRID) [PMID 21900206]; HNRNPD (IntAct/BioGRID) [PMID 21900206]; HNRNPH3 (IntAct/BioGRID) [PMID 21900206]; HNRNPL (BioGRID) [PMID 28611215]; HOOK1 (BioGRID) [PMID 26972000]; HP (IntAct/BioGRID) [PMID 28514442, 33961781]; HSDL2 (IntAct/BioGRID) [PMID 26972000]; HSP90AB1 (IntAct/BioGRID) [PMID 20936779]; HSP90B1 (IntAct/BioGRID) [PMID 20936779]; HSPA4 (IntAct/BioGRID) [PMID 26972000]; HSPA4L (IntAct/BioGRID) [PMID 26972000]; HSPA8 (IntAct/BioGRID) [PMID 26972000]; HSPB1 (IntAct/BioGRID) [PMID 26972000]; HSPD1 (IntAct/BioGRID) [PMID 20936779]; HSPH1 (IntAct/BioGRID) [PMID 26972000]; HUWE1 (IntAct/BioGRID) [PMID 26972000]; IDH3B (IntAct/BioGRID) [PMID 21900206]; IGHG2 (IntAct) [PMID 28514442]; ILF2 (IntAct/BioGRID) [PMID 26972000]; ILVBL (BioGRID) [PMID 26972000].
MAPK6 interacts with INS (IntAct/BioGRID) [PMID 21900206]; IPO7 (IntAct/BioGRID) [PMID 26972000]; IPO9 (IntAct/BioGRID) [PMID 26972000]; IRAK1 (IntAct/BioGRID) [PMID 26972000]; IRS4 (IntAct/BioGRID) [PMID 26972000]; ITGB3BP (IntAct/BioGRID) [PMID 21900206]; ITSN1 (IntAct/BioGRID) [PMID 21900206]; JUNB (IntAct/BioGRID) [PMID 21988832]; KDSR (IntAct/BioGRID) [PMID 21988832]; KLC1 (IntAct/BioGRID) [PMID 21900206]; KNSTRN (IntAct/BioGRID) [PMID 21900206]; KRT10 (BioGRID) [PMID 26972000]; KRT16 (IntAct/BioGRID) [PMID 26972000]; KRT6B (BioGRID) [PMID 26972000]; LETM1 (IntAct/BioGRID) [PMID 26972000]; LIN28A (IntAct) [PMID 34816099]; LONP1 (IntAct/BioGRID) [PMID 26972000]; LONP2 (IntAct/BioGRID) [PMID 26972000]; LPXN (IntAct/BioGRID) [PMID 21900206]; LSM5 (IntAct/BioGRID) [PMID 26972000]; MACO1 (IntAct) [PMID 29426014]; MAGED1 (IntAct/BioGRID) [PMID 26972000]; MAGED2 (IntAct/BioGRID) [PMID 26972000]; MAP3K12 (IntAct/BioGRID) [PMID 21900206]; MAP3K7 (IntAct/BioGRID) [PMID 21900206].
MAPK6 interacts with MAP4 (BioGRID) [PMID 35271311]; MAP7D1 (IntAct) [PMID 29426014]; MAPK4 (BioGRID) [PMID 33961781]; MAPKAP1 (BioGRID) [PMID 26972000]; MAPKAPK5 (IntAct/BioGRID/HPRD) [PMID 18720373, 20936779, 21900206, 23602568, 25416956, 26972000 and 5 more]; MARCHF7 (IntAct/BioGRID) [PMID 26972000]; MASP1 (IntAct/BioGRID) [PMID 21900206]; MBIP (IntAct/BioGRID) [PMID 21988832]; MBOAT7 (IntAct/BioGRID) [PMID 21900206]; MCM3 (IntAct/BioGRID) [PMID 21900206]; MCM4 (IntAct/BioGRID) [PMID 26972000]; MCM7 (IntAct/BioGRID) [PMID 26972000]; MDK (IntAct/BioGRID) [PMID 21900206]; METTL13 (IntAct/BioGRID) [PMID 26972000]; METTL17 (IntAct/BioGRID) [PMID 21900206]; METTL2A (IntAct/BioGRID) [PMID 21900206]; MFF (BioGRID) [PMID 26972000]; MGAT1 (IntAct/BioGRID) [PMID 21900206]; MIF (BioGRID) [PMID 35271311]; MIPEP (IntAct/BioGRID) [PMID 21900206]; MIS18A (IntAct/BioGRID) [PMID 26972000]; MLF2 (IntAct/BioGRID) [PMID 26972000]; MOK (IntAct/BioGRID) [PMID 21900206]; MON1A (IntAct/BioGRID) [PMID 21900206]; MRPL17 (IntAct) [PMID 29426014].
MAPK6 interacts with MT-CO2 (BioGRID) [PMID 26972000]; MTCH2 (BioGRID) [PMID 26972000]; MTG2 (IntAct/BioGRID) [PMID 21900206]; MYBL2 (IntAct/BioGRID) [PMID 21900206]; MYCBP2 (IntAct/BioGRID) [PMID 26972000]; MYO1B (IntAct) [PMID 29426014]; MYO9A (IntAct) [PMID 29426014]; MYOZ3 (IntAct/BioGRID) [PMID 21900206]; MZB1 (IntAct/BioGRID) [PMID 21900206]; NAT9 (IntAct/BioGRID) [PMID 21900206]; NAXE (IntAct/BioGRID) [PMID 21900206]; NCOA4 (IntAct/BioGRID) [PMID 26972000]; NDUFA4 (IntAct/BioGRID) [PMID 26972000]; NDUFA6 (BioGRID) [PMID 26972000]; NDUFAF4 (IntAct/BioGRID) [PMID 26972000]; NDUFB10 (IntAct/BioGRID) [PMID 26972000]; NDUFS3 (IntAct/BioGRID) [PMID 26972000]; NDUFS6 (IntAct/BioGRID) [PMID 21900206]; NECTIN2 (IntAct/BioGRID) [PMID 21900206]; NELFB (IntAct/BioGRID) [PMID 21900206]; NEURL4 (IntAct/BioGRID) [PMID 22261722, 23602568, 26972000, 28514442, 29426014, 32707033 and 1 more]; NOL4 (IntAct/BioGRID) [PMID 21900206]; NPM1 (BioGRID) [PMID 21900206]; NRXN2 (IntAct/BioGRID) [PMID 21900206]; NTPCR (IntAct/BioGRID) [PMID 26972000].
MAPK6 interacts with NUDT5 (IntAct/BioGRID) [PMID 21900206]; OCRL (BioGRID) [PMID 26972000]; OGDH (IntAct/BioGRID) [PMID 32707033]; ORM1 (IntAct/BioGRID) [PMID 28514442, 33961781]; OSTF1 (IntAct/BioGRID) [PMID 21900206]; PAM16 (BioGRID) [PMID 26972000]; PDCD6IP (IntAct/BioGRID) [PMID 21900206]; PDLIM1 (IntAct/BioGRID) [PMID 21900206]; PFDN6 (IntAct/BioGRID) [PMID 26972000]; PHACTR3 (IntAct/BioGRID) [PMID 21900206]; PHC2 (IntAct/BioGRID) [PMID 21900206]; PHGDH (IntAct/BioGRID) [PMID 21900206]; PIH1D1 (IntAct/BioGRID) [PMID 21900206]; PIK3R2 (IntAct) [PMID 29426014]; PLEKHM1 (IntAct/BioGRID) [PMID 21900206]; PLK1 (IntAct/BioGRID) [PMID 21900206, 26972000, 29426014]; PLSCR1 (IntAct/BioGRID) [PMID 21900206]; PML (BioGRID) [PMID 21900206]; PNKD (BioGRID) [PMID 26972000]; POLD1 (IntAct/BioGRID) [PMID 26972000]; POLR1A (IntAct/BioGRID) [PMID 26972000]; POLR1C (IntAct/BioGRID) [PMID 26972000]; POLR2A (IntAct/BioGRID) [PMID 26972000]; POLR2B (IntAct/BioGRID) [PMID 26972000]; POLR2C (IntAct/BioGRID) [PMID 26972000].
MAPK6 interacts with POLR2H (IntAct/BioGRID) [PMID 26972000]; POLR2L (BioGRID) [PMID 26972000]; PPBP (IntAct/BioGRID) [PMID 21900206]; PPFIA1 (IntAct/BioGRID) [PMID 26972000]; PPP1R7 (IntAct/BioGRID) [PMID 21900206]; PPP2R1A (IntAct/BioGRID) [PMID 21900206]; PPP2R5B (BioGRID) [PMID 28514442]; PPT1 (IntAct/BioGRID) [PMID 26972000]; PRAF2 (BioGRID) [PMID 26972000]; PRKAB1 (IntAct/BioGRID) [PMID 21900206]; PRKAR1A (IntAct/BioGRID) [PMID 21900206]; PRKAR2A (IntAct/BioGRID) [PMID 26972000]; PRKCB (HPRD) [PMID 8626698]; PRMT1 (BioGRID) [PMID 34728620]; PRPF38A (IntAct/BioGRID) [PMID 21900206]; PSAT1 (IntAct/BioGRID) [PMID 21900206]; PSIP1 (IntAct/BioGRID) [PMID 21900206]; PSMA2 (BioGRID) [PMID 26972000]; PSMA7 (IntAct/BioGRID) [PMID 23602568]; PSMB2 (BioGRID) [PMID 26972000]; PSMB3 (BioGRID) [PMID 26972000]; PSMB4 (IntAct/BioGRID) [PMID 26972000]; PSMC1 (IntAct/BioGRID) [PMID 26972000]; PSMC2 (IntAct/BioGRID) [PMID 26972000]; PSMC3 (IntAct/BioGRID) [PMID 26972000].
MAPK6 interacts with PSMC4 (IntAct/BioGRID) [PMID 26972000]; PSMC5 (IntAct/BioGRID) [PMID 26972000]; PSMC6 (IntAct/BioGRID) [PMID 26972000]; PSMD1 (IntAct/BioGRID) [PMID 26972000]; PSMD11 (IntAct/BioGRID) [PMID 26972000]; PSMD12 (IntAct/BioGRID) [PMID 26972000]; PSMD13 (IntAct/BioGRID) [PMID 26972000]; PSMD14 (IntAct/BioGRID) [PMID 26972000]; PSMD2 (IntAct/BioGRID) [PMID 26972000]; PSMD3 (IntAct/BioGRID) [PMID 26972000]; PSMD4 (IntAct/BioGRID) [PMID 26972000]; PSMD6 (IntAct/BioGRID) [PMID 26972000]; PSMD7 (IntAct/BioGRID) [PMID 26972000]; PSMD8 (BioGRID) [PMID 26972000]; PSME1 (BioGRID) [PMID 26972000]; PSME2 (IntAct/BioGRID) [PMID 26972000]; PSME3 (IntAct/BioGRID) [PMID 26972000]; PTOV1 (IntAct/BioGRID) [PMID 26972000]; PTPMT1 (IntAct/BioGRID) [PMID 21900206]; PTPN12 (BioGRID) [PMID 36736316]; RAB2A (IntAct/BioGRID) [PMID 21900206]; RAB31 (IntAct/BioGRID) [PMID 21900206]; RACK1 (IntAct/BioGRID) [PMID 21900206]; RAD23B (IntAct/BioGRID) [PMID 26972000]; RAD50 (IntAct/BioGRID) [PMID 26972000].
MAPK6 interacts with RADX (IntAct/BioGRID) [PMID 26972000]; RAF1 (IntAct/BioGRID) [PMID 26972000]; RANBP9 (IntAct/BioGRID) [PMID 21900206]; RAP1GAP (IntAct/BioGRID) [PMID 21900206]; RARA (IntAct/BioGRID) [PMID 21900206]; RBL1 (IntAct/BioGRID) [PMID 21900206]; RGS19 (IntAct/BioGRID) [PMID 21900206]; RICTOR (BioGRID) [PMID 26972000]; RIF1 (IntAct/BioGRID) [PMID 26972000]; RNF126 (IntAct/BioGRID) [PMID 26972000]; RPL10 (IntAct/BioGRID) [PMID 21900206]; RPS27 (IntAct/BioGRID) [PMID 26972000]; RPS27A (IntAct/BioGRID) [PMID 21900206, 26972000]; RPS27L (IntAct/BioGRID) [PMID 26972000, 29426014]; RRP7A (IntAct/BioGRID) [PMID 21900206]; RSL1D1 (IntAct/BioGRID) [PMID 26972000]; RTN4 (BioGRID) [PMID 26972000]; SCD (BioGRID) [PMID 26972000]; SELENOK (BioGRID) [PMID 26972000]; SEPTIN3 (IntAct/BioGRID) [PMID 21900206]; SEPTIN5 (IntAct/BioGRID) [PMID 21900206]; SERPINA1 (IntAct/BioGRID) [PMID 28514442, 33961781]; SERPINA4 (IntAct/BioGRID) [PMID 21900206]; SERPINB4 (IntAct/BioGRID) [PMID 28514442]; SFN (BioGRID) [PMID 36736316].
MAPK6 interacts with SFXN1 (IntAct/BioGRID) [PMID 26972000]; SGTA (IntAct/BioGRID) [PMID 26972000]; SHC1 (IntAct/BioGRID) [PMID 21900206]; SLC16A1 (IntAct/BioGRID) [PMID 26972000]; SLC1A5 (IntAct/BioGRID) [PMID 26972000]; SLC20A1 (IntAct/BioGRID) [PMID 21988832]; SLC25A10 (IntAct/BioGRID) [PMID 26972000, 32707033]; SLC25A11 (IntAct/BioGRID) [PMID 26972000]; SLC25A13 (IntAct/BioGRID) [PMID 26972000]; SLC25A3 (IntAct/BioGRID) [PMID 26972000]; SLC25A5 (IntAct/BioGRID) [PMID 26972000]; SLC27A4 (IntAct/BioGRID) [PMID 26972000, 29426014]; SLC41A3 (IntAct/BioGRID) [PMID 21900206]; SLC7A1 (IntAct/BioGRID) [PMID 26972000]; SLC7A5 (BioGRID) [PMID 26972000]; SMAD6 (IntAct/BioGRID) [PMID 21900206]; SMS (IntAct/BioGRID) [PMID 21900206]; SNAPC4 (IntAct/BioGRID) [PMID 21900206]; SNW1 (IntAct/BioGRID) [PMID 21900206]; SNX27 (BioGRID) [PMID 34315543]; SOCS3 (IntAct/BioGRID) [PMID 21900206]; SPART (IntAct/BioGRID) [PMID 26972000]; SPG7 (IntAct/BioGRID) [PMID 21900206]; SPRR2D (IntAct/BioGRID) [PMID 21900206]; SPTAN1 (IntAct/BioGRID) [PMID 21900206].
MAPK6 interacts with SPTLC1 (IntAct/BioGRID) [PMID 26972000]; SQSTM1 (IntAct/BioGRID) [PMID 26972000]; SRSF5 (IntAct/BioGRID) [PMID 21900206]; SSBP1 (IntAct/BioGRID) [PMID 26972000]; ST7 (IntAct) [PMID 29426014]; STIP1 (BioGRID) [PMID 26972000]; STK40 (BioGRID) [PMID 28089446]; STUB1 (IntAct/BioGRID) [PMID 26972000]; STX7 (IntAct/BioGRID) [PMID 21900206]; SUGT1 (IntAct/BioGRID) [PMID 26972000]; SUMO2 (IntAct/BioGRID) [PMID 26972000]; SUSD4 (IntAct) [PMID 21900206]; SYAP1 (IntAct/BioGRID) [PMID 26972000]; TCAF1 (IntAct/BioGRID) [PMID 26972000, 29426014, 32707033]; TCEAL1 (IntAct/BioGRID) [PMID 26972000]; TCP1 (IntAct/BioGRID) [PMID 26972000]; TDP2 (IntAct/BioGRID) [PMID 21900206]; TELO2 (IntAct/BioGRID) [PMID 26972000]; TEX264 (BioGRID) [PMID 26972000]; TF (IntAct/BioGRID) [PMID 28514442, 33961781]; THAP4 (IntAct/BioGRID) [PMID 21900206]; TIMM50 (BioGRID) [PMID 26972000]; TM9SF2 (IntAct/BioGRID) [PMID 26972000]; TMBIM6 (IntAct/BioGRID) [PMID 26972000]; TMCO1 (IntAct/BioGRID) [PMID 26972000].
MAPK6 interacts with TMED7 (BioGRID) [PMID 26972000]; TMEM165 (IntAct/BioGRID) [PMID 26972000]; TMEM41B (BioGRID) [PMID 26972000]; TMPO (IntAct/BioGRID) [PMID 26972000]; TOMM20 (IntAct/BioGRID) [PMID 26972000]; TOMM34 (BioGRID) [PMID 26972000]; TOR1AIP1 (IntAct/BioGRID) [PMID 26972000]; TP53 (BioGRID) [PMID 26972000]; TPD52 (IntAct/BioGRID) [PMID 26972000]; TPI1 (IntAct/BioGRID) [PMID 21900206]; TRAFD1 (BioGRID) [PMID 26972000]; TRIM25 (BioGRID) [PMID 29117863]; TRIM33 (IntAct/BioGRID) [PMID 26972000, 29426014]; TRMT2A (IntAct) [PMID 29426014]; TTK (IntAct/BioGRID) [PMID 21900206]; TUBA1A (IntAct/BioGRID) [PMID 21900206]; TUBA1C (IntAct) [PMID 29426014]; TUBAL3 (BioGRID) [PMID 36736316]; TUBB2A (BioGRID) [PMID 26972000]; UBA52 (IntAct/BioGRID) [PMID 21900206]; UBB (BioGRID) [PMID 21900206]; UBC (BioGRID) [PMID 21900206, 26972000]; UBE2L3 (IntAct/BioGRID) [PMID 21900206]; UBE2O (BioGRID) [PMID 26972000]; UBE3A (IntAct/BioGRID) [PMID 22645313, 26972000, 29426014].
MAPK6 interacts with UBL4A (IntAct/BioGRID) [PMID 26972000]; UBR5 (IntAct/BioGRID) [PMID 26972000]; UCHL5 (IntAct/BioGRID) [PMID 26972000]; UQCRH (BioGRID) [PMID 26972000]; URB1 (IntAct/BioGRID) [PMID 21900206]; USP11 (BioGRID) [PMID 26972000]; USP20 (BioGRID) [PMID 28167606]; USP9X (IntAct) [PMID 29426014]; VAMP7 (BioGRID) [PMID 26972000]; VAT1 (IntAct/BioGRID) [PMID 26972000]; VDAC1 (IntAct/BioGRID) [PMID 26972000]; VDAC2 (IntAct/BioGRID) [PMID 26972000]; VIM (IntAct/BioGRID) [PMID 26972000]; VPS18 (IntAct/BioGRID) [PMID 26972000]; VPS26C (IntAct/BioGRID) [PMID 21900206]; WAPL (IntAct/BioGRID) [PMID 26972000]; WDR26 (IntAct/BioGRID) [PMID 21900206]; WDR6 (IntAct/BioGRID) [PMID 26972000]; WFS1 (IntAct/BioGRID) [PMID 21900206]; WWC1 (IntAct/BioGRID) [PMID 21900206]; XPO1 (HPRD) [PMID 12915405]; YTHDF3 (IntAct) [PMID 29426014]; ZNF133 (IntAct/BioGRID) [PMID 21900206]; ZNF205 (IntAct/BioGRID) [PMID 21900206]; ZNF24 (BioGRID) [PMID 26972000].
MAPK6 interacts with ZNF28 (IntAct/BioGRID) [PMID 28514442, 33961781]; ZNF281 (IntAct/BioGRID) [PMID 26972000]; ZNF331 (IntAct/BioGRID) [PMID 21900206]; ZNF579 (IntAct/BioGRID) [PMID 21900206]; ZNF600 (IntAct/BioGRID) [PMID 20936779]; ZNF671 (IntAct/BioGRID) [PMID 21900206]; ZNF7 (IntAct/BioGRID) [PMID 28514442, 33961781]; ZNF775 (IntAct/BioGRID) [PMID 21900206]; ZNF813 (IntAct/BioGRID) [PMID 28514442, 33961781]; ZNF92 (IntAct/BioGRID) [PMID 28514442]; ZNRD2 (IntAct/BioGRID) [PMID 26972000].
MAPK6 is in a complex with HERC2 (CORUM) [PMID 22645313]; MAPKAPK5 (CORUM) [PMID 22508986]; NEURL4 (CORUM) [PMID 22645313]; SEPTIN7 (CORUM) [PMID 22508986]; UBE3A (CORUM) [PMID 22645313].